Organism: Saccharomyces cerevisiae
Source: YeastEnrichr library GO Biological Process 2018
Set type: genes annotated to a Gene Ontology biological process

Genes (26):
VTI1, GGA1, VAM3, VPS52, VTH1, VPS33, APS1, VPS53, APM3, APS3, SEC14, APL5, APL2, VPS45, VPS54, PEP12, SYN8, GGA2, BOS1, APM2, APL6, APM1, APL4, PEP7, VTH2,
TLG2

Gene list: Golgi to vacuole transport (GO:0006896)
